fatty acid metabolic process
Xenopus tropicalis, Gene Ontology annotations

The chemical reactions and pathways involving fatty acids, aliphatic monocarboxylic acids liberated from naturally occurring fats and oils by hydrolysis.

Identifier: GO:0006631
Synonyms: fatty acid metabolism
Parent terms: is a lipid metabolic process; is a monocarboxylic acid metabolic process
Child terms with annotated genes: very long-chain fatty acid metabolic process (22); long-chain fatty acid metabolic process (52); fatty acid biosynthetic process (57); fatty acid catabolic process (55); lipoate metabolic process (1); lipoxygenase pathway (6); fatty acid oxidation (40); unsaturated fatty acid metabolic process (61); short-chain fatty acid metabolic process (1); medium-chain fatty acid metabolic process (5)
Aspect: biological process
Evidence codes: IBA biological aspect of ancestor; IEA electronic annotation

Genes annotated directly: acts upstream of or within, IEA (21):
- acad9 (acyl-CoA dehydrogenase family member 9)
- acadsb (acyl-CoA dehydrogenase short/branched chain)
- acadvl (acyl-CoA dehydrogenase very long chain)
- acot11 (acyl-CoA thioesterase 11)
- acot12 (acyl-CoA thioesterase 12)
- acox1 (acyl-CoA oxidase 1, palmitoyl)
- acox2 (acyl-CoA oxidase 2, branched chain)
- acox3 (acyl-CoA oxidase 3, pristanoyl)
- acoxl (acyl-CoA oxidase like)
- acsl1 (acyl-CoA synthetase long chain family member 1 protein)
- acsl5 (acyl-CoA synthetase long chain family member 5)
- acsl6 (acyl-CoA synthetase long chain family member 6)
- asah1 (N-acylsphingosine amidohydrolase (acid ceramidase) 1)
- crata (carnitine O-acetyltransferase a)
- cryl1 (crystallin lambda 1)
- ehhadh (enoyl-CoA, hydratase/3-hydroxyacyl CoA dehydrogenase)
- hadh (hydroxyacyl-CoA dehydrogenase)
- hadha (hydroxyacyl-CoA dehydrogenase trifunctional multienzyme complex subunit alpha)
- naaa (N-acylethanolamine acid amidase)
- peds1 (plasmanylethanolamine desaturase 1)
- pm20d1 (peptidase M20 domain containing 1)

Genes annotated directly: involved in, IBA (30):
acbd4 acbd5 acbd7 acot2 acsf2 acsf3 alkbh7 baat cpt1al cpt1b dbi decr2 fa2h hsd17b10 LOC100170432 LOC100488333 LOC100492865 LOC100496940 LOC100497260 LOC100497423 LOC100497580 LOC100497738 LOC100498625 LOC101735170 LOC116408197
mecr mhc1-uba6 ppara ppard pparg

Further genes annotated to more specific terms (148):
aasdhppt abcd1 abcd2 abcd3 abcd4 abhd1 abhd2 abhd3 acaa1 acaa2 acaca acacb acad11 acadl acadm acads acat1 acly acot7 acot8 acsl3 acsl4 acsm3 adtrp alox12b
alox15b alox5 asah2 auh cbr4 cpt1a cpt2 cyp2a13l cyp2a6.2 cyp2a6.3 cyp2a6.4 cyp2a6.5 cyp2a6.6 cyp2a6.7 cyp2a6.8 cyp2c37 cyp2c8 cyp2c8.2 cyp2c8l cyp2d6 cyp2g1 dagla daglb decr1 ech1
echdc1 echdc2 echs1 eci1 eci2 eci3 elovl1 elovl2 elovl3 elovl4 elovl5 elovl6 elovl7 etfa etfb faah faah.2 faah.3 fads1 fads2 fasn gcdh gpx4 hacd1 hacd2
hacd3 hacd4 hacl1 hadhb hpgd hsd17b12 hsd17b4 hsd17b8 lias lipc lipg LOC100145323 LOC100485344 LOC100486017 LOC100486161 LOC100487482 LOC100488279 LOC100489174 LOC100494106 LOC100494678 LOC100495359 LOC100495442 LOC100496875 LOC100497808 LOC100497899
LOC101731511 LOC105946059 LOC116406634 LOC116406635 LOC116406636 LOC394967 lpin1 lpin2 lpin3 lpl mcat MGC115163 MGC147631 MGC69353 mlycd ndufab1 olah oxsm pccb phyh pnlip pnliprp1 pnliprp2 pnliprp3 pnpla8
prxl2b ptges ptges2 ptges3 ptgis ptgr1 ptgr1.2 ptgr1.3 ptgr2 ptgs1 ptgs2 scd slc27a2 slc27a3 slc27a4 slc27a6 tecr tecrl2 XB5761350 XB5769266 XB5798854 XB5880541 XB5919979
